Gene set: Mental retardation epilepsy
Species: Homo sapiens
Database: Enrichr library Rare Diseases AutoRIF Gene Lists
Set type: genes associated with a disease
Resource: https://amp.pharm.mssm.edu/geneshot/

Genes (104):
ADSL, ALDH7A1, ARHGEF1, ARHGEF9, ARX, ASL, ATP7A, BAD, CA1, CA2, CA3, CACNA1A, CBLIF, CDKL5, CHAT, CHD2, CHRNA4, CHRNA7, CLN3, CLN5, CLN8, CNTNAP2, CYFIP1, DCX, DYRK1A,
EPM2A, FER, FGFR3, FLNA, FMR1, FOXG1, GAA, GABRB3, GABRG2, GAMT, GCG, GFAP, GLA, GPI, GRIN1, GRIN2A, GRIN2B, GRM5, HNRNPU, HP, IDS, INS, IQSEC2, KANSL1, KCNJ10,
KCNQ2, KCNQ3, LGI1, MAL, MARCO, MBD5, MECP2, MEF2C, MOS, MPG, MTOR, NAV1, NDP, NRXN1, NUCLEOLIN, OPHN1, PAFAH1B1, PCDH19, PHF6, PIP, POLE, POMC, PRKN, PRRT2, PTEN,
PTER, RBFOX1, REN, RHO, SCN1A, SCN2A, SCN8A, SETBP1, SHANK3, SLC2A1, SLC6A8, SLC9A6, SMC1A, SMS, SNAP25, SNRPN, SPTAN1, STXBP1, SYNGAP1, TBC1D24, TCF4, TRIO, TSC1, TSC2, TUBA1A,
UBE3A, WDR45, WWOX, ZEB2
